Organism: Homo sapiens
Source: miEAA, KEGG mature (part 2 of 2)

microRNAs, continued:
hsa-miR-301b-5p, hsa-miR-5683, hsa-miR-4728-5p, hsa-miR-1245b-5p, hsa-miR-3689a-3p, hsa-miR-4725-3p, hsa-miR-6795-3p, hsa-miR-5587-5p, hsa-miR-4773, hsa-miR-455-5p, hsa-miR-4272, hsa-miR-361-5p, hsa-miR-142-5p, hsa-miR-4322, hsa-miR-4531, hsa-miR-4646-5p, hsa-miR-3155b, hsa-miR-6090, hsa-miR-221-5p, hsa-miR-548ai, hsa-miR-29b-3p, hsa-miR-3201, hsa-miR-320a-3p, hsa-miR-548ab, hsa-miR-6772-5p,
hsa-miR-4463, hsa-miR-5001-5p, hsa-miR-490-5p, hsa-miR-3143, hsa-miR-6716-5p, hsa-miR-448, hsa-miR-6165, hsa-miR-6892-5p, hsa-miR-550a-5p, hsa-let-7a-3p, hsa-miR-196a-5p, hsa-miR-1912-3p, hsa-miR-301a-5p, hsa-miR-18a-3p, hsa-miR-548h-3p, hsa-miR-4641, hsa-miR-3675-3p, hsa-miR-4764-3p, hsa-miR-519b-5p, hsa-miR-556-5p, hsa-miR-4645-3p, hsa-miR-19b-2-5p, hsa-miR-4786-3p, hsa-miR-4999-3p, hsa-miR-181b-5p,
hsa-miR-6842-5p, hsa-miR-6833-5p, hsa-miR-4443, hsa-miR-939-3p, hsa-miR-378d, hsa-miR-4645-5p, hsa-miR-21-3p, hsa-miR-487b-3p, hsa-miR-215-3p, hsa-miR-101-3p, hsa-miR-8060, hsa-miR-6771-3p, hsa-miR-4638-3p, hsa-miR-370-5p, hsa-miR-148a-3p, hsa-miR-6838-5p, hsa-miR-6851-5p, hsa-miR-6793-5p, hsa-miR-6861-5p, hsa-miR-6807-5p, hsa-miR-422a, hsa-miR-374a-5p, hsa-miR-3659, hsa-miR-5571-3p, hsa-miR-1277-5p,
hsa-miR-610, hsa-miR-4670-5p, hsa-miR-6884-5p, hsa-miR-7109-5p, hsa-miR-4477a, hsa-miR-4659b-3p, hsa-miR-6499-3p, hsa-miR-1261, hsa-miR-15b-5p, hsa-miR-20b-5p, hsa-miR-614, hsa-miR-671-5p, hsa-miR-605-3p, hsa-miR-4721, hsa-miR-19b-1-5p, hsa-miR-6132, hsa-miR-6893-5p, hsa-miR-181a-5p, hsa-miR-483-3p, hsa-miR-3148, hsa-miR-4497, hsa-miR-7843-5p, hsa-miR-3974, hsa-miR-26a-1-3p, hsa-miR-6785-5p,
hsa-miR-6796-3p, hsa-miR-3960, hsa-miR-3671, hsa-miR-5193, hsa-miR-4666a-3p, hsa-miR-6879-5p, hsa-miR-1255b-2-3p, hsa-miR-506-5p, hsa-miR-5001-3p, hsa-miR-340-3p, hsa-miR-125b-1-3p, hsa-miR-23c, hsa-miR-4650-3p, hsa-miR-491-5p, hsa-miR-34a-5p, hsa-miR-6757-3p, hsa-miR-4796-5p, hsa-miR-6868-3p, hsa-miR-4700-5p, hsa-miR-3142, hsa-miR-6742-3p, hsa-miR-708-5p, hsa-miR-6732-3p, hsa-miR-656-3p, hsa-miR-4733-3p,
hsa-miR-548aw, hsa-miR-15a-3p, hsa-miR-4640-5p, hsa-miR-1275, hsa-miR-548u, hsa-miR-6760-5p, hsa-miR-10b-5p, hsa-miR-29b-1-5p, hsa-miR-568, hsa-miR-450a-1-3p, hsa-miR-192-3p, hsa-miR-6732-5p, hsa-miR-6793-3p, hsa-miR-4689, hsa-miR-34b-3p, hsa-miR-4269, hsa-miR-654-3p, hsa-miR-4514, hsa-miR-3178, hsa-miR-4799-5p, hsa-miR-4789-5p, hsa-miR-6504-3p, hsa-miR-665, hsa-miR-675-3p, hsa-miR-25-3p,
hsa-miR-6765-3p, hsa-miR-6766-5p, hsa-miR-520e-3p, hsa-miR-3691-3p, hsa-miR-3934-3p, hsa-miR-7153-3p, hsa-miR-6867-3p, hsa-miR-3161, hsa-miR-1205, hsa-miR-124-3p, hsa-miR-4525, hsa-miR-3672, hsa-miR-149-5p, hsa-miR-6768-3p, hsa-miR-6858-3p, hsa-let-7b-3p, hsa-miR-148b-5p, hsa-miR-7703, hsa-miR-193b-3p, hsa-miR-3184-3p, hsa-miR-5011-5p, hsa-miR-5006-5p, hsa-miR-146a-5p, hsa-miR-4441, hsa-let-7a-2-3p,
hsa-miR-3934-5p, hsa-miR-4720-5p, hsa-miR-141-3p, hsa-miR-452-5p, hsa-miR-105-5p, hsa-miR-6834-5p, hsa-miR-562, hsa-miR-7106-3p, hsa-miR-1306-5p, hsa-miR-6510-5p, hsa-miR-4468, hsa-miR-4455, hsa-miR-4800-5p, hsa-miR-6801-5p, hsa-miR-6792-3p, hsa-miR-326, hsa-miR-6829-5p, hsa-miR-1283, hsa-miR-301a-3p, hsa-miR-449c-3p, hsa-miR-3163, hsa-miR-6826-3p, hsa-miR-4506, hsa-miR-676-3p, hsa-miR-6501-5p,
hsa-miR-541-3p, hsa-miR-3614-5p, hsa-miR-4781-5p, hsa-miR-519c-5p, hsa-miR-767-5p, hsa-miR-302e, hsa-miR-4784, hsa-miR-4314, hsa-miR-5584-5p, hsa-miR-4666b, hsa-miR-6745, hsa-miR-137-3p, hsa-miR-6858-5p, hsa-miR-2114-5p, hsa-miR-4719, hsa-miR-6129, hsa-miR-935, hsa-miR-218-5p, hsa-miR-92b-3p, hsa-miR-5094, hsa-miR-423-3p, hsa-miR-548am-3p, hsa-miR-4484, hsa-miR-6873-5p, hsa-miR-4768-5p,
hsa-miR-4712-5p, hsa-miR-5694, hsa-miR-4320, hsa-miR-7114-5p, hsa-miR-552-3p, hsa-miR-629-5p, hsa-miR-96-3p, hsa-miR-378a-5p, hsa-miR-6875-3p, hsa-miR-3928-3p, hsa-miR-30a-3p, hsa-miR-133b, hsa-miR-5006-3p, hsa-miR-3689b-3p, hsa-miR-100-3p, hsa-miR-548y, hsa-miR-188-5p, hsa-miR-3065-3p, hsa-miR-3529-5p, hsa-miR-619-5p, hsa-miR-1248, hsa-miR-296-3p, hsa-miR-7152-5p, hsa-miR-8083, hsa-miR-378f,
hsa-miR-4653-5p, hsa-miR-3913-3p, hsa-miR-3128, hsa-miR-4470, hsa-miR-4799-3p, hsa-miR-548an, hsa-miR-6883-5p, hsa-miR-182-5p, hsa-miR-654-5p, hsa-miR-4428, hsa-miR-5010-5p, hsa-miR-6813-5p, hsa-miR-1226-3p, hsa-miR-26a-5p, hsa-miR-101-5p, hsa-miR-5003-3p, hsa-miR-3944-5p, hsa-miR-4756-5p, hsa-miR-4801, hsa-miR-6786-3p, hsa-miR-541-5p, hsa-miR-586, hsa-miR-4436b-3p, hsa-miR-891a-3p, hsa-miR-4654,
hsa-miR-143-5p, hsa-miR-26a-2-3p, hsa-miR-1255a, hsa-miR-1233-3p, hsa-miR-3664-5p, hsa-miR-3121-5p, hsa-miR-6780a-5p, hsa-miR-6738-3p, hsa-miR-588, hsa-miR-6739-5p, hsa-miR-19a-5p, hsa-miR-4749-5p, hsa-miR-197-3p, hsa-miR-548aq-5p, hsa-miR-6856-5p, hsa-miR-4465, hsa-miR-134-5p, hsa-miR-5089-5p, hsa-miR-4433b-5p, hsa-let-7f-2-3p, hsa-miR-3170, hsa-miR-382-5p, hsa-miR-2467-3p, hsa-miR-6842-3p, hsa-let-7e-5p,
hsa-miR-548j-5p, hsa-miR-924, hsa-miR-212-3p, hsa-miR-3122, hsa-miR-548ap-3p, hsa-miR-3611, hsa-miR-4659a-5p, hsa-miR-4762-5p, hsa-miR-4783-5p, hsa-miR-4643, hsa-miR-6736-5p, hsa-miR-6873-3p, hsa-miR-376a-5p, hsa-miR-29a-5p, hsa-miR-4653-3p, hsa-miR-6849-3p, hsa-miR-1236-5p, hsa-miR-548h-5p, hsa-miR-548x-3p, hsa-miR-2467-5p, hsa-miR-6883-3p, hsa-miR-372-5p, hsa-miR-24-3p, hsa-miR-324-5p, hsa-miR-1237-3p,
hsa-miR-3152-3p, hsa-miR-129-5p, hsa-miR-99a-3p, hsa-miR-454-3p, hsa-miR-4275, hsa-miR-221-3p, hsa-miR-3609, hsa-miR-376b-5p, hsa-miR-4761-5p, hsa-miR-1183, hsa-miR-4686, hsa-miR-6808-5p, hsa-miR-3145-5p, hsa-miR-1827, hsa-miR-6769b-5p, hsa-miR-490-3p, hsa-miR-302f, hsa-miR-8068, hsa-miR-559, hsa-miR-4534, hsa-miR-6888-3p, hsa-miR-583, hsa-miR-4510, hsa-miR-6130, hsa-miR-5681b,
hsa-miR-3129-5p, hsa-miR-4675, hsa-miR-5692c, hsa-miR-3160-5p, hsa-miR-2054, hsa-miR-6778-5p, hsa-miR-4710, hsa-miR-200a-5p, hsa-miR-1255b-5p, hsa-miR-125b-5p, hsa-miR-4642, hsa-miR-497-3p, hsa-miR-216a-5p, hsa-miR-4772-3p, hsa-miR-1292-3p, hsa-miR-920, hsa-miR-4276, hsa-miR-4432, hsa-miR-192-5p, hsa-miR-4254, hsa-miR-4748, hsa-miR-4528, hsa-miR-718, hsa-miR-1184, hsa-miR-1200,
hsa-miR-1260a, hsa-miR-1207-3p, hsa-miR-197-5p, hsa-miR-3714, hsa-miR-4716-5p, hsa-miR-6866-3p, hsa-miR-1825, hsa-miR-605-5p, hsa-miR-6854-3p, hsa-miR-613, hsa-miR-7853-5p, hsa-miR-769-3p, hsa-miR-4640-3p, hsa-miR-130a-5p, hsa-miR-6824-3p, hsa-miR-182-3p, hsa-miR-1199-3p, hsa-miR-1290, hsa-miR-6869-5p, hsa-miR-6840-3p, hsa-miR-4731-5p, hsa-miR-4774-3p, hsa-miR-762, hsa-miR-548x-5p, hsa-miR-4296,
hsa-miR-6805-3p, hsa-miR-6515-3p, hsa-miR-4789-3p, hsa-miR-2682-5p, hsa-miR-6776-5p, hsa-miR-3918, hsa-miR-6516-3p, hsa-miR-3622a-3p, hsa-miR-499a-5p, hsa-miR-520h, hsa-miR-6882-5p, hsa-miR-3690, hsa-miR-1180-3p, hsa-miR-4690-5p, hsa-miR-1193, hsa-miR-3613-3p, hsa-miR-1285-5p, hsa-miR-5579-5p, hsa-miR-27b-5p, hsa-miR-425-5p, hsa-miR-874-3p, hsa-miR-219a-5p, hsa-miR-3679-5p, hsa-miR-6769b-3p, hsa-miR-6806-5p,
hsa-miR-4306, hsa-miR-5000-5p, hsa-miR-433-3p, hsa-miR-3140-3p, hsa-miR-200b-5p, hsa-miR-20a-3p, hsa-miR-3668, hsa-miR-6771-5p, hsa-miR-6862-5p, hsa-miR-6760-3p, hsa-miR-494-3p, hsa-miR-483-5p, hsa-miR-4742-5p, hsa-miR-922, hsa-miR-6779-5p, hsa-miR-7154-5p, hsa-miR-15a-5p, hsa-miR-4311, hsa-miR-8055, hsa-miR-378a-3p, hsa-miR-542-5p, hsa-miR-519c-3p, hsa-miR-4424, hsa-miR-6079, hsa-miR-548v,
hsa-miR-708-3p, hsa-miR-6875-5p, hsa-miR-548ag, hsa-miR-4268, hsa-miR-3185, hsa-miR-493-3p, hsa-miR-190a-3p, hsa-miR-1304-3p, hsa-miR-4716-3p, hsa-miR-103a-3p, hsa-miR-3117-5p, hsa-miR-885-5p, hsa-miR-627-3p, hsa-miR-4524b-3p, hsa-miR-107, hsa-miR-3192-3p, hsa-miR-921, hsa-miR-6811-5p, hsa-miR-1202, hsa-miR-3916, hsa-miR-4644, hsa-miR-3667-5p, hsa-miR-4299, hsa-miR-377-3p, hsa-miR-1268b,
hsa-miR-1276, hsa-miR-1270, hsa-miR-520g-3p, hsa-miR-1296-5p, hsa-miR-21-5p, hsa-miR-6514-3p, hsa-miR-1178-5p, hsa-miR-487a-3p, hsa-miR-6877-3p, hsa-miR-4310, hsa-miR-296-5p, hsa-miR-6877-5p, hsa-miR-1262, hsa-miR-3187-5p, hsa-miR-218-1-3p, hsa-miR-5091, hsa-miR-6819-3p, hsa-miR-6893-3p, hsa-miR-637, hsa-miR-371a-5p, hsa-miR-5088-3p, hsa-miR-597-5p, hsa-miR-4301, hsa-miR-335-3p, hsa-miR-5591-5p,
hsa-miR-379-5p, hsa-miR-199a-3p, hsa-miR-302b-3p, hsa-miR-550b-3p, hsa-miR-6791-5p, hsa-miR-203a-3p, hsa-miR-92a-3p, hsa-miR-7847-3p, hsa-miR-569, hsa-miR-376c-5p, hsa-miR-4266, hsa-miR-133a-3p, hsa-miR-513b-5p, hsa-miR-187-5p, hsa-miR-1185-5p, hsa-miR-6780b-5p, hsa-miR-5197-5p, hsa-miR-3149, hsa-miR-6811-3p, hsa-miR-4499, hsa-miR-589-5p, hsa-miR-6734-3p, hsa-miR-6818-3p, hsa-miR-302c-3p, hsa-miR-181a-2-3p,
hsa-miR-650, hsa-miR-4478, hsa-miR-122-3p, hsa-miR-3692-5p, hsa-miR-6080, hsa-miR-489-3p, hsa-miR-382-3p, hsa-miR-300, hsa-miR-222-5p, hsa-miR-5008-5p, hsa-miR-200c-5p, hsa-miR-4714-3p, hsa-miR-4682, hsa-miR-544b, hsa-let-7d-5p, hsa-miR-4420, hsa-miR-503-5p, hsa-miR-1908-3p, hsa-miR-6077, hsa-miR-6783-5p, hsa-miR-6856-3p, hsa-miR-624-3p, hsa-miR-4527, hsa-miR-214-5p, hsa-miR-4775,
hsa-miR-5581-3p, hsa-miR-3616-5p, hsa-miR-5196-5p, hsa-miR-4803, hsa-miR-4695-5p, hsa-miR-130b-5p, hsa-let-7i-5p, hsa-miR-93-5p, hsa-miR-1260b, hsa-miR-4709-5p, hsa-miR-522-3p, hsa-miR-3667-3p, hsa-miR-1279, hsa-miR-4701-3p, hsa-miR-1281, hsa-miR-7154-3p, hsa-miR-152-5p, hsa-miR-5680, hsa-miR-6499-5p, hsa-miR-873-3p, hsa-miR-548ah-3p, hsa-miR-338-5p, hsa-miR-4763-3p, hsa-miR-651-5p, hsa-miR-4632-3p,
hsa-miR-607, hsa-miR-3975, hsa-miR-324-3p, hsa-miR-4685-3p, hsa-miR-4457, hsa-miR-592, hsa-miR-576-3p, hsa-miR-6815-3p, hsa-miR-202-3p, hsa-miR-4735-5p, hsa-miR-1245b-3p, hsa-miR-760, hsa-miR-4717-3p, hsa-miR-662, hsa-miR-595, hsa-miR-26b-3p, hsa-miR-6859-5p, hsa-miR-6789-5p, hsa-miR-199b-3p, hsa-miR-4795-3p, hsa-miR-6804-3p, hsa-miR-4678, hsa-miR-4668-5p, hsa-miR-492, hsa-miR-4294,
hsa-miR-31-3p, hsa-miR-374b-5p, hsa-miR-4646-3p, hsa-miR-623, hsa-miR-766-3p, hsa-miR-4718, hsa-miR-4512, hsa-miR-4487, hsa-miR-486-3p, hsa-miR-6751-5p, hsa-miR-876-5p, hsa-miR-374b-3p, hsa-miR-30b-3p, hsa-miR-1322, hsa-miR-3160-3p, hsa-miR-146b-3p, hsa-miR-891a-5p, hsa-miR-302d-5p, hsa-let-7f-5p, hsa-miR-302c-5p, hsa-miR-1233-5p, hsa-miR-3922-5p, hsa-miR-6781-3p, hsa-miR-6870-5p, hsa-miR-6859-3p,
hsa-miR-548b-5p, hsa-miR-425-3p, hsa-miR-5692a, hsa-miR-4433a-3p, hsa-miR-8056, hsa-miR-6731-5p, hsa-miR-30d-5p, hsa-miR-7113-5p, hsa-miR-561-5p, hsa-miR-3926, hsa-miR-31-5p, hsa-miR-769-5p, hsa-miR-206, hsa-miR-3177-5p, hsa-miR-190b-5p, hsa-miR-30b-5p, hsa-miR-3164, hsa-miR-331-5p, hsa-miR-4289, hsa-miR-7851-3p, hsa-miR-5007-5p, hsa-miR-6800-3p, hsa-miR-4676-3p, hsa-miR-34b-5p, hsa-miR-5696,
hsa-miR-140-5p, hsa-miR-629-3p, hsa-miR-648, hsa-miR-3120-5p, hsa-miR-3908, hsa-miR-518e-5p, hsa-miR-8077, hsa-miR-518a-5p, hsa-miR-548ap-5p, hsa-miR-3657, hsa-miR-7850-5p, hsa-miR-26b-5p, hsa-miR-451b, hsa-miR-6846-3p, hsa-miR-4726-5p, hsa-miR-99b-3p, hsa-miR-6089, hsa-miR-4740-3p, hsa-miR-8081, hsa-miR-93-3p, hsa-miR-539-5p, hsa-miR-376c-3p, hsa-miR-2116-3p, hsa-miR-155-3p, hsa-miR-608,
hsa-miR-6780a-3p, hsa-miR-802, hsa-miR-548n, hsa-miR-6810-5p, hsa-miR-323a-3p, hsa-miR-518c-3p, hsa-miR-4286, hsa-miR-3146, hsa-miR-6502-5p, hsa-miR-10a-5p, hsa-miR-485-5p, hsa-miR-4282, hsa-miR-5689, hsa-miR-1224-5p, hsa-miR-7515, hsa-miR-4694-3p, hsa-miR-5004-5p, hsa-miR-1179, hsa-miR-216b-5p, hsa-miR-3620-5p, hsa-miR-139-3p, hsa-miR-4330, hsa-miR-7161-5p, hsa-miR-3121-3p, hsa-miR-532-3p,
hsa-miR-6879-3p, hsa-miR-3681-5p, hsa-miR-548aq-3p, hsa-miR-4516, hsa-miR-3655, hsa-miR-1297, hsa-miR-658, hsa-miR-378c, hsa-miR-3680-3p, hsa-miR-4720-3p, hsa-miR-548aa, hsa-miR-4672, hsa-miR-6085, hsa-miR-421, hsa-miR-1537-5p, hsa-miR-4454, hsa-miR-9-5p, hsa-miR-384, hsa-miR-6891-3p, hsa-miR-548f-5p, hsa-miR-410-3p, hsa-miR-766-5p, hsa-miR-6825-5p, hsa-miR-363-3p, hsa-miR-6761-5p,
hsa-miR-548au-5p, hsa-miR-4753-5p, hsa-miR-125b-2-3p, hsa-miR-1229-3p, hsa-miR-548ae-5p, hsa-miR-6126, hsa-miR-4667-5p, hsa-miR-5692b, hsa-miR-4434, hsa-miR-663a, hsa-miR-664a-3p, hsa-miR-4536-5p, hsa-miR-4253, hsa-miR-3666, hsa-miR-4685-5p, hsa-miR-4480, hsa-miR-6812-3p, hsa-miR-99a-5p, hsa-miR-150-3p, hsa-miR-6509-5p, hsa-miR-6727-3p, hsa-miR-92a-1-5p, hsa-miR-548j-3p, hsa-miR-515-5p, hsa-miR-4670-3p,
hsa-miR-615-3p, hsa-miR-1288-5p, hsa-miR-188-3p, hsa-miR-1185-2-3p, hsa-miR-939-5p, hsa-miR-6735-5p, hsa-miR-3155a, hsa-miR-424-5p, hsa-miR-640, hsa-miR-4263, hsa-miR-330-5p, hsa-miR-548ax, hsa-miR-520g-5p, hsa-miR-409-3p, hsa-miR-423-5p, hsa-miR-449c-5p, hsa-miR-6768-5p, hsa-miR-3175, hsa-miR-6872-3p, hsa-miR-1302, hsa-miR-4683, hsa-miR-4736, hsa-miR-5191, hsa-miR-488-3p, hsa-miR-6889-3p,
hsa-miR-373-3p, hsa-miR-4723-5p, hsa-miR-5590-3p, hsa-miR-6773-3p, hsa-miR-1-3p, hsa-miR-8072, hsa-miR-3192-5p, hsa-miR-636, hsa-miR-6817-3p, hsa-miR-4790-3p, hsa-miR-2053, hsa-miR-1257, hsa-miR-520b-3p, hsa-miR-4651, hsa-miR-4537, hsa-miR-7855-5p, hsa-miR-345-3p, hsa-miR-4452, hsa-miR-4422, hsa-miR-4312, hsa-miR-6747-3p, hsa-miR-25-5p, hsa-miR-3925-5p, hsa-miR-338-3p, hsa-miR-6757-5p,
hsa-miR-7159-5p, hsa-miR-133a-5p, hsa-miR-548aj-5p, hsa-miR-4795-5p, hsa-miR-30d-3p, hsa-miR-371b-3p, hsa-miR-1266-3p, hsa-miR-4751, hsa-miR-151b, hsa-miR-519b-3p, hsa-miR-6874-5p, hsa-miR-548bb-3p, hsa-miR-1268a, hsa-miR-6831-3p, hsa-miR-18b-3p, hsa-miR-6853-5p, hsa-miR-371b-5p, hsa-miR-8057, hsa-miR-30c-1-3p, hsa-miR-4252, hsa-miR-548i, hsa-miR-638, hsa-miR-3680-5p, hsa-miR-4502, hsa-miR-3156-5p,
hsa-miR-3183, hsa-miR-4300, hsa-miR-195-5p, hsa-miR-147b-3p, hsa-miR-16-2-3p, hsa-miR-6812-5p, hsa-miR-95-5p, hsa-miR-6876-5p, hsa-miR-6836-3p, hsa-miR-4257, hsa-miR-1301-5p, hsa-miR-1244, hsa-miR-376a-3p, hsa-miR-4680-5p, hsa-miR-20a-5p, hsa-miR-6503-3p, hsa-miR-5682, hsa-miR-4460, hsa-miR-936, hsa-miR-4712-3p, hsa-miR-18a-5p, hsa-miR-519e-5p, hsa-miR-208a-5p, hsa-miR-5586-3p, hsa-miR-6833-3p,
hsa-miR-6885-3p, hsa-miR-372-3p, hsa-miR-593-3p, hsa-miR-367-3p, hsa-miR-6831-5p, hsa-miR-3978, hsa-miR-6769a-5p, hsa-miR-3133, hsa-miR-4639-5p, hsa-miR-4725-5p, hsa-miR-5195-3p, hsa-miR-7107-5p, hsa-miR-3650, hsa-miR-1908-5p, hsa-miR-1178-3p, hsa-miR-3152-5p, hsa-miR-196a-3p, hsa-miR-6790-3p, hsa-miR-22-3p, hsa-miR-502-3p, hsa-miR-496, hsa-miR-543, hsa-miR-875-5p, hsa-miR-6731-3p, hsa-let-7b-5p,
hsa-miR-7152-3p, hsa-miR-17-5p, hsa-miR-5580-3p, hsa-miR-635, hsa-miR-1295a, hsa-miR-3689c, hsa-miR-6815-5p, hsa-miR-6837-3p, hsa-miR-3665, hsa-miR-200b-3p, hsa-miR-548c-5p, hsa-miR-184, hsa-miR-520f-5p, hsa-miR-3132, hsa-miR-4280, hsa-miR-9-3p, hsa-miR-505-3p, hsa-miR-4762-3p, hsa-miR-548d-3p, hsa-miR-508-3p, hsa-miR-3154, hsa-miR-20b-3p, hsa-miR-5697, hsa-miR-1343-5p, hsa-miR-5586-5p,
hsa-miR-548bb-5p, hsa-miR-584-5p, hsa-miR-1470, hsa-miR-6512-3p, hsa-miR-484, hsa-miR-548p, hsa-miR-4297, hsa-miR-194-3p, hsa-miR-4287, hsa-miR-3621, hsa-miR-4650-5p, hsa-miR-649, hsa-miR-199a-5p, hsa-miR-378e, hsa-miR-6501-3p, hsa-miR-5690, hsa-miR-6747-5p, hsa-miR-365b-3p, hsa-miR-3124-3p, hsa-miR-4674, hsa-miR-3181, hsa-miR-4776-3p

microRNA set: Chemical carcinogenesis - reactive oxygen species
